Gingival fibromatosis
Homo sapiens, Human Phenotype Ontology gene annotations

The presence of fibrosis of the gingiva.

Identifier: HP:0000169
Synonyms: Gingival fibroma; Gingival fibrous nodules
Parent terms: is a Abnormal gingiva morphology; is a Fibroma

Genes with this phenotype in their diseases (20):
- ABCA5 (ATP binding cassette subfamily A member 5): gingival fibromatosis-hypertrichosis syndrome (OMIM:135400); Gingival fibromatosis-hypertrichosis syndrome (ORPHA:2026, very frequent)
- ANTXR2 (ANTXR cell adhesion molecule 2): hyaline fibromatosis syndrome (OMIM:228600, 1/2); Juvenile hyaline fibromatosis (ORPHA:2028, occasional)
- ATP6V1B2 (ATPase H+ transporting V1 subunit B2): Zimmermann-Laband syndrome (ORPHA:3473, obligate)
- CDKN1B (cyclin dependent kinase inhibitor 1B): Multiple endocrine neoplasia type 1 (ORPHA:652, occasional)
- CDKN2B (cyclin dependent kinase inhibitor 2B): Multiple endocrine neoplasia type 1 (ORPHA:652, occasional)
- DHCR24 (24-dehydrocholesterol reductase): desmosterolosis (OMIM:602398, 1/2)
- ELMO2 (engulfment and cell motility 2): Ramon syndrome (ORPHA:3019, very frequent)
- FAM20A (FAM20A golgi associated secretory pathway pseudokinase): amelogenesis imperfecta type 1G (OMIM:204690, 4/4); Enamel-renal syndrome (ORPHA:1031, frequent)
- FAM20C (FAM20C golgi associated secretory pathway kinase): Osteosclerotic bone dysplasia (ORPHA:1832, frequent)
- IFNG (interferon gamma): tuberous sclerosis 2 (OMIM:613254, 1/1)
- KCNH1 (potassium voltage-gated channel subfamily H member 1): Zimmermann-Laband syndrome 1 (OMIM:135500); Zimmermann-Laband syndrome (ORPHA:3473, obligate)
- KCNN3 (potassium calcium-activated channel subfamily N member 3): Zimmermann-Laband syndrome (ORPHA:3473, obligate)
- MEN1 (menin 1): Multiple endocrine neoplasia type 1 (ORPHA:652, occasional)
- NOTCH3 (notch receptor 3): Infantile myofibromatosis (ORPHA:2591, frequent)
- PDGFRB (platelet derived growth factor receptor beta): Infantile myofibromatosis (ORPHA:2591, frequent)
- REST (RE1 silencing transcription factor): Hereditary gingival fibromatosis (ORPHA:2024, very frequent); fibromatosis, gingival, 5 (OMIM:617626, 9/9)
- SOS1 (SOS Ras/Rac guanine nucleotide exchange factor 1): fibromatosis, gingival, 1 (OMIM:135300, 38/38); Hereditary gingival fibromatosis (ORPHA:2024, very frequent)
- TSC1 (TSC complex subunit 1): tuberous sclerosis 1 (OMIM:191100)
- TSC2 (TSC complex subunit 2): tuberous sclerosis 2 (OMIM:613254, 1/1)
- ZNF862 (zinc finger protein 862): gingival fibromatosis 6 (OMIM:620999, 12/12)
